Organism: Homo sapiens
Source: Harmonizome dataset CTD Gene-Chemical Interactions
Set type: chemical
Association: gene-chemical associations by manual literature curation
Measurement: association by literature curation

Genes (41):
ABCB1, ABCC1, ABCC4, ABCG2, AHR, AKT1, APP, AR, ATP2A1, CASP3, CASP7, CD86, CHRNA4, CHRNB2, CXCL8, CYP19A1, ESR1, GABRA1, GABRB2, GABRG2, IL1B, IL4, IL6, MAPK1, MAPK3,
NR1I2, NR1I3, P4HB, PGR, PPARG, PTGS2, RYR1, SERPINA7, SULT1A1, SULT1E1, TFF1, TGFB1, THRA, THRB, TNF, TTR

Gene set: tetrabromobisphenol A
Link: http://ctdbase.org/detail.go?type=chem&acc=C020806
